HP_ABNORMAL_HEMIDIAPHRAGM_MORPHOLOGY
Homo sapiens, MSigDB 2026.2.Hs, Human Phenotype Ontology

Abnormal hemidiaphragm morphology

Exact source: HP:0040045

Members (8):
- ZFPM2 (zinc finger protein, FOG family member 2)
- GNE (glucosamine (UDP-N-acetyl)-2-epimerase/N-acetylmannosamine kinase)
- NDUFAF5 (NADH:ubiquinone oxidoreductase complex assembly factor 5)
- CDC42BPB (CDC42 binding protein kinase beta)
- WT1 (WT1 transcription factor)
- NR2F2 (nuclear receptor subfamily 2 group F member 2)
- ALDH1A2 (aldehyde dehydrogenase 1 family member A2)
- GATA6 (GATA binding protein 6)
